Organism: Homo sapiens
Source: miEAA, miRWalk GO mature

microRNAs (51):
hsa-let-7f-5p hsa-miR-100-5p hsa-miR-101-3p hsa-miR-103a-3p hsa-miR-10a-5p hsa-miR-1229-3p hsa-miR-125a-5p hsa-miR-125b-5p hsa-miR-1260b hsa-miR-1301-3p hsa-miR-149-5p hsa-miR-151a-5p hsa-miR-16-5p hsa-miR-17-5p hsa-miR-182-5p hsa-miR-185-5p hsa-miR-18a-3p hsa-miR-192-5p hsa-miR-193b-3p hsa-miR-215-5p hsa-miR-23a-3p hsa-miR-23b-3p hsa-miR-24-3p hsa-miR-26a-5p hsa-miR-26b-5p
hsa-miR-30b-5p hsa-miR-30e-5p hsa-miR-3181 hsa-miR-320a-3p hsa-miR-320b hsa-miR-324-3p hsa-miR-324-5p hsa-miR-331-3p hsa-miR-339-3p hsa-miR-378a-3p hsa-miR-423-3p hsa-miR-423-5p hsa-miR-425-5p hsa-miR-484 hsa-miR-615-3p hsa-miR-629-3p hsa-miR-629-5p hsa-miR-652-3p hsa-miR-744-5p hsa-miR-877-3p hsa-miR-877-5p hsa-miR-92a-3p hsa-miR-92b-3p hsa-miR-93-5p hsa-miR-99a-5p
hsa-miR-99b-3p

microRNA set: GO0005753 mitochondrial proton transporting atp synthase complex
